Organism: Mus musculus
Source: Gene Ontology annotations
Aspect: biological process
Evidence codes: IBA biological aspect of ancestor; IEA electronic annotation; IMP mutant phenotype; ISO sequence orthology; ISS sequence or structural similarity

Genes annotated directly (8):
- Ccnq (cyclin Q): involved in, ISS; ISO
- Cdk10 (cyclin dependent kinase 10): involved in, IBA; ISS; ISO
- Ing4 (inhibitor of growth family, member 4): acts upstream of negative effect, ISO
- Nek10 (NIMA (never in mitosis gene a)- related kinase 10): involved in, IBA; ISO
- Pagr1a (PAXIP1 associated glutamate rich protein 1A): involved in, IMP PMID:19124460
- Paxip1 (PAX interacting (with transcription-activation domain) protein 1): involved in, IMP PMID:19124460
- Trp53 (transformation related protein 53): acts upstream of negative effect, ISO
- Usp50 (ubiquitin specific peptidase 50): involved in, ISS; IEA; ISO

Complexes and other annotated entities (1):
- Cyclin M-CDK10 complex: involved in, ISS

Further genes annotated to more specific terms (115):
Cdk1, Cenpf, Mbd4, Dtl, Foxn3, Stox1, Atr, Prkcq, Camk2d, Rint1, Brd4, Uimc1, Nabp2, Babam1, Donson, Atf5, Cdc25c, Brsk1, Clspn, Mrnip, Pinx1, Pkmyt1, Mta3, Rcc2, Hacd1,
Taok1, Zfp830, Pkia, Cdk4, Nbn, Rnaseh2b, Fhl1, Pdik1l, Sin3a, Hspa2, Pabir1, Ticrr, Trim39, Babam2, Mark3, Atm, Abraxas1, Gpr132, Ccng1, Ctc1, Foxo4, Chfr, Miip, Rad51c, Cdc25a,
Ier3, Fbxo5, Nop53, Wnt10b, Vps4b, Cdkn1a, Rad51b, Brca1, Chmp4c, Kif14, Nabp1, Vps4a, Brcc3dc, Atad5, Gtpbp4, Plk1, Rad17, Cdc25b, Ccnb1, Smarcd3, Kcnh5, Syf2, Inip, Rab11a, Lmnb1,
Taok3, Etaa1, Macroh2a1, Mbtps1, Nae1, Bard1, Cdk5rap3, Fzr1, D7Ertd443e, Taok2, Creb3l1, Mbtps2, Blm, Aurkb, Pbx1, Pim1, Rrm1, Zfyve19, Chek1, Hexim2, Hus1b, Stk35, Aven, Hus1, Wee1,
Cdc14b, Dyrk3, Cdc7, Rrm2b, Rad50, Ccnd1, Mre11a, Topbp1, Npm1, Ints3, Brcc3, App, Usp17le, Rad21, Rbbp8

GO term: regulation of cell cycle G2/M phase transition
Any signaling pathway that modulates the activity of a cell cycle cyclin-dependent protein kinase to modulate the switch from G2 phase to M phase of the cell cycle.
Identifier: GO:1902749
Parent terms: is a regulation of cell cycle phase transition
Regulates: regulates cell cycle G2/M phase transition
Child terms with annotated genes: regulation of G2/M transition of mitotic cell cycle (109); regulation of G2/MI transition of meiotic cell cycle (7); negative regulation of cell cycle G2/M phase transition (75); positive regulation of cell cycle G2/M phase transition (34)
